Organism: Homo sapiens
Source: Harmonizome dataset GO Biological Process Annotations 2023
Set type: biological process
Association: gene-biological process associations from curated gene annotations
Measurement: association by literature curation

Genes (110):
ACER1, ADCY1, ADCY7, ADCY8, ADD1, ADGRV1, AKR1C3, ALOX15, ALOX5AP, AOC1, ATP2B4, BRAF, CACNA1A, CACNA1H, CAMK2D, CAPN3, CDH1, CDKN1B, CDKN2AIP, CHP2, CIB2, CLIC4, CLU, CPNE1, CPNE2,
CPNE3, CPNE4, CPNE5, CPNE6, CPNE7, CPNE8, CPNE9, CRHBP, CYP11B1, CYP11B2, DAXX, DLG2, DLG4, DMTN, DPEP1, ECT2, EGR1, FYN, GPLD1, GUCA1A, HNRNPA1, HSF1, HSP90B1, IQGAP1, ITPKA,
ITPKB, ITPKC, KCNH1, LCE1D, LGMN, MAPK13, MCOLN1, MEF2A, MEF2C, NEK7, NEUROD2, NLGN1, P2RX3, P2RX4, P2RX7, P2RY1, P2RY11, P2RY12, P2RY2, P2RY4, PDGFB, PDXP, PKD2, PLCG2, PPIF,
PPP1R9B, PRKAA1, PRKAA2, RASA4, RASGRP2, ROCK2, RYR1, RYR3, SCN5A, SLC12A2, SLC13A2, SLC13A5, SLC25A24, SMPD1, SSH1, SYT1, SYT10, SYT11, SYT13, SYT15, SYT17, SYT2, SYT3, SYT4, SYT5,
SYT6, SYT7, SYT8, SYT9, TAF1, TGM2, TRPV1, WNT5A, ZC3H12A, ZNF16

Gene list: cellular response to salt
Link: http://amigo.geneontology.org/amigo/term/GO_1902075
